GO term: sensory perception
Species: Xenopus laevis
Database: Gene Ontology annotations
Description: The series of events required for an organism to receive a sensory stimulus, convert it to a molecular signal, and recognize and characterize the signal. This is a neurological process.
Identifier: GO:0007600
Parent terms: is a nervous system process
Child terms with annotated genes: sensory perception of chemical stimulus (4); sensory perception of pain (5); detection of stimulus involved in sensory perception (3); sensory perception of temperature stimulus (1); sensory perception of light stimulus (39); sensory perception of mechanical stimulus (23); equilibrioception (2)
Aspect: biological process
Evidence codes: IEA electronic annotation

Genes annotated directly (1):
- nxnl2.L (nucleoredoxin like 2 L homeolog): acts upstream of or within, IEA

Further genes annotated to more specific terms (70):
- rho.S (rhodopsin S homeolog)
- opn8.L (opsin 8 L homeolog)
- gng13.L (guanine nucleotide binding protein (G protein), gamma 13 L homeolog)
- pde6h.S (phosphodiesterase 6H S homeolog)
- ppef1.L (protein phosphatase, EF-hand calcium binding domain 1 L homeolog)
- clrn2.S (clarin 2 S homeolog)
- tecta.S (tectorin alpha gene 1 S homeolog)
- opn1sw2.S (opsin 1, short wave sensitive gene 2 S homeolog)
- prdm12.L (PR domain containing 12 L homeolog)
- grxcr1.L (glutaredoxin, cysteine rich 1 L homeolog)
- rom1.S (retinal outer segment membrane protein 1 S homeolog)
- tmtopnb.S (multiple tissue opsin B S homeolog)
- pde6g.S (phosphodiesterase 6G S homeolog)
- slc45a4.S (solute carrier family 45 member 4 S homeolog)
- opn1sw.L (opsin 1 (cone pigments), short-wave-sensitive L homeolog)
- slc45a4.L (solute carrier family 45 member 4 L homeolog)
- rom1.L (retinal outer segment membrane protein 1 L homeolog)
- cdc14b.L (cell division cycle 14B L homeolog)
- clrn2.L (clarin 2 L homeolog)
- ush1g.L (Usher syndrome 1G (autosomal recessive) L homeolog)
- otos.L (otospiralin L homeolog)
- ush1c.S (USH1 protein network component harmonin S homeolog)
- pde6d.S (phosphodiesterase 6D S homeolog)
- cdc14a.S (cell division cycle 14A S homeolog)
- opn1lw.L (opsin 1 (cone pigments), long-wave-sensitive L homeolog)
- myo3a.L (myosin IIIA L homeolog)
- rho.L (rhodopsin L homeolog)
- tmtopn2.L (multiple tissue opsin 2 L homeolog)
- pde6d.L (phosphodiesterase 6D L homeolog)
- cdc14b.S (cell division cycle 14B S homeolog)
- opn7b.L (opsin 7, beta L homeolog)
- tmtopnb.L (multiple tissue opsin B L homeolog)
- zic2.S (Zic family member 2 S homeolog)
- grxcr1.S (glutaredoxin, cysteine rich 1 S homeolog)
- grxcr2.L (glutaredoxin, cysteine rich 2 L homeolog)
- gng13.S (guanine nucleotide binding protein (G protein), gamma 13 S homeolog)
- opn5.S (opsin 5 S homeolog)
- opnpl.L (pinopsin-like [provisional] L homeolog)
- grk1.S (G protein-coupled receptor kinase 1 S homeolog)
- tmtopn2.S (multiple tissue opsin 2 S homeolog)
- clrn1.L (clarin 1 L homeolog)
- tmem120a.L (transmembrane protein 120A L homeolog)
- clrn3.L (clarin 3 L homeolog)
- myo7a.L (myosin 7a L homeolog)
- prdm12.S (PR domain containing 12 S homeolog)
- rgr.L (retinal G protein coupled receptor L homeolog)
- prph2.L (peripherin 2 (retinal degeneration, slow) L homeolog)
- clrn1.S (clarin 1 S homeolog)
- rgr.S (retinal G protein coupled receptor S homeolog)
- opnpt.L (parietopsin L homeolog)
- gprc6a.L (G protein-coupled receptor class C group 6 member A L homeolog)
- opn7b.S (opsin 7, beta S homeolog)
- pde6h.L (phosphodiesterase 6H L homeolog)
- tmtops.L (multiple tissue opsin L homeolog)
- cdc14a.L (cell division cycle 14A L homeolog)
- tecta.L (tectorin alpha gene 1 L homeolog)
- ush1g.S (Usher syndrome 1G (autosomal recessive) S homeolog)
- fzd4.S (frizzled class receptor 4 S homeolog)
- omp.S (olfactory marker protein S homeolog)
- opn4b.L (melanopsin B L homeolog)
- prph2l.L (peripherin 2 like L homeolog)
- rho.2.L (rhodopsin, gene 2 L homeolog)
- prph2l.S (peripherin 2 like S homeolog)
- grik2.S (glutamate receptor, ionotropic, kainate 2 S homeolog)
- opn8.S (opsin 8 S homeolog)
- grk1.L (G protein-coupled receptor kinase 1 L homeolog)
- otos.S (otospiralin S homeolog)
- opn5.L (opsin 5 L homeolog)
- prph2.S (peripherin 2 (retinal degeneration, slow) S homeolog)
- zic2.L (Zic family member 2 L homeolog)
